GO term: sphingolipid floppase activity
Species: Homo sapiens
Database: Gene Ontology annotations
Description: Catalysis of the movement of a sphingolipid from the cytosolic to the exoplasmic leaflet of a membrane, using energy from the hydrolysis of ATP.
Identifier: GO:0046623
Synonyms: sphingolipid flippase activity; sphingolipid floppase activity (cytosolic to exoplasmic leaflet)
Parent terms: is a sphingolipid intramembrane carrier activity; is a floppase activity
Child terms with annotated genes: ceramide floppase activity (2)
Aspect: molecular function
Evidence codes: IDA direct assay

Genes annotated directly (1):
- ABCA1 (ATP binding cassette subfamily A member 1): enables, IDA (has input sphingomyelin) PMID:24097981

Further genes annotated to more specific terms (2):
ABCA2, ABCB1
